microRNA set: RP11-392P7.6
Species: Homo sapiens
Database: miEAA, NPInter mature

microRNAs (7):
hsa-miR-106a-3p, hsa-miR-143-3p, hsa-miR-3529-5p, hsa-miR-379-3p, hsa-miR-409-5p, hsa-miR-4770, hsa-miR-6088
